# Leukemia-Lymphoma, Precursor T-Cell Lymphoblastic

Organism: Homo sapiens
Source: miEAA, HMDD precursor

microRNAs (24):
- hsa-let-7b
- hsa-mir-100
- hsa-mir-125b-1
- hsa-mir-125b-2
- hsa-mir-126
- hsa-mir-128-2
- hsa-mir-143
- hsa-mir-146a
- hsa-mir-17
- hsa-mir-181a-2
- hsa-mir-181b-1
- hsa-mir-181c
- hsa-mir-182
- hsa-mir-191
- hsa-mir-196b
- hsa-mir-221
- hsa-mir-223
- hsa-mir-29a
- hsa-mir-29b-1
- hsa-mir-29b-2
- hsa-mir-29c
- hsa-mir-34a
- hsa-mir-708
- hsa-mir-99a
